aspartate transmembrane transport
Drosophila melanogaster, Gene Ontology annotations

The process in which aspartate is transported across a lipid bilayer, from one side of a membrane to the other.

Identifier: GO:0015810
Parent terms: is a amino acid transmembrane transport; is a C4-dicarboxylate transport; is a acidic amino acid transport; is a nitrogen compound transport; is a carboxylic acid transmembrane transport
Child terms with annotated genes: L-aspartate transmembrane transport (6)
Aspect: biological process
Evidence codes: IBA biological aspect of ancestor; IC inferred by curator; IDA direct assay; IEA electronic annotation

Genes annotated directly (5):
- Ucp4A (Uncoupling protein 4A): involved in, IDA (occurs in mitochondrial membrane) PMID:35162943
- GC2 (Glutamate Carrier 2): involved in, IBA
- GC1 (Glutamate Carrier 1): involved in, IBA
- Eaat1 (Excitatory amino acid transporter 1): involved in, IC PMID:9664622
- aralar1 (aralar1): involved in, IBA; IEA

Further genes annotated to more specific terms (1):
- Eaat2 (Excitatory amino acid transporter 2)
